# Muscle Weakness

Organism: Homo sapiens
Source: Rat Genome Database disease ontology annotations
Evidence codes: EXP inferred from experiment; IAGP association of genotype and phenotype; ISO sequence orthology

A vague complaint of debility, fatigue, or exhaustion attributable to weakness of various muscles. The weakness can be characterized as subacute or chronic, often progressive, and is a manifestation of many muscle and neuromuscular diseases. (From Wyngaarden et al., Cecil Textbook of Medicine, 19th ed, p2251)

Genes annotated directly (163):
- SPTBN4: IAGP from ClinVar PMID:28540413
- GRIN2B: IAGP from ClinVar PMID:25741868
- AFG3L2: IAGP from ClinVar PMID:20725928
- PPP2R5D: IAGP from ClinVar PMID:19344873
- KIF1A: IAGP from ClinVar PMID:21820098; IAGP from ClinVar PMID:25265257; IAGP from ClinVar PMID:25741868
- CYC1: IAGP from ClinVar PMID:28492532
- AGTPBP1: IAGP from ClinVar PMID:25741868
- CC2D2A: IAGP from ClinVar PMID:16199547
- BICD2: IAGP from ClinVar PMID:23664116; IAGP from ClinVar PMID:25741868
- AMPD1: EXP from CTD PMID:10996775
- KCNQ2 (potassium voltage-gated channel subfamily Q member 2): IAGP from ClinVar PMID:25741868
- PURA: IAGP from ClinVar PMID:25741868
- ALG2: IAGP from ClinVar PMID:25741868
- ARID1B: IAGP from ClinVar; IAGP from ClinVar PMID:23815551
- ACTN2: IAGP from ClinVar PMID:25741868
- CBL: IAGP from ClinVar PMID:19620960
- PDHA1: IAGP from ClinVar PMID:25741868
- GARS1: IAGP from ClinVar PMID:17101916; IAGP from ClinVar PMID:25741868
- SPG7: IAGP from ClinVar PMID:16534102; IAGP from ClinVar PMID:25741868
- GRIA3: IAGP from ClinVar PMID:20716669
- COL6A2: IAGP from ClinVar PMID:11381124; IAGP from ClinVar PMID:15689448
- GBE1: IAGP from ClinVar PMID:25741868
- CAPN3: IAGP from ClinVar PMID:25741868
- DYNC1H1 (dynein cytoplasmic 1 heavy chain 1): IAGP from ClinVar PMID:25741868
- NEB: IAGP from ClinVar PMID:24033266; IAGP from ClinVar PMID:25741868
- MYO9B: IAGP from ClinVar PMID:25741868
- BRF1: IAGP from ClinVar PMID:25561519
- FDXR: IAGP from ClinVar PMID:25741868
- LMNA: IAGP from ClinVar; IAGP from ClinVar PMID:25741868
- OTOG: IAGP from ClinVar PMID:25741868
- SART3: IAGP from ClinVar PMID:37296101
- SLC38A8: IAGP from ClinVar PMID:25741868
- DNM2: IAGP from ClinVar PMID:16227997
- FOXG1: IAGP from ClinVar PMID:1356269
- SURF1: IAGP from ClinVar PMID:17576681
- PIGG (phosphatidylinositol glycan anchor biosynthesis class G (EMM blood group)): IAGP from ClinVar PMID:25741868
- DMD: EXP from CTD PMID:26930420; IAGP from ClinVar PMID:16770791
- ATP7A: IAGP from ClinVar PMID:25741868
- TRPV4: IAGP from ClinVar PMID:10463355; IAGP from ClinVar PMID:19232556; IAGP from ClinVar PMID:22675077; 1 more
- RNF213: IAGP from ClinVar PMID:25741868
- GNAS: IAGP from ClinVar PMID:11784876
- ASAH1: IAGP from ClinVar PMID:25741868
- TNXB: IAGP from ClinVar PMID:24088041; IAGP from ClinVar PMID:25741868
- SLC2A1: IAGP from ClinVar PMID:25741868
- SPOP: IAGP from ClinVar PMID:25741868
- TPM2: IAGP from ClinVar PMID:22832343
- LRSAM1: IAGP from ClinVar PMID:25741868
- CAMKMT: EXP from CTD PMID:26247364
- GMPPB: IAGP from ClinVar PMID:23768512
- ACTA1: IAGP from ClinVar PMID:10508519; IAGP from ClinVar PMID:25741868
- ACADS: IAGP from ClinVar PMID:25741868
- AHCY: IAGP from ClinVar PMID:19177456
- HIBCH: IAGP from ClinVar PMID:17160907
- SETD5: IAGP from ClinVar PMID:25741868
- TTN: EXP from CTD PMID:17444505; IAGP from ClinVar PMID:23396983; IAGP from ClinVar PMID:23861362; 1 more
- DYSF: IAGP from ClinVar PMID:16100712; IAGP from ClinVar PMID:25741868
- MEFV: IAGP from ClinVar PMID:22995991
- KCNA1: IAGP from ClinVar; IAGP from ClinVar PMID:23349320; IAGP from ClinVar PMID:28492532
- RPS6KA3: IAGP from ClinVar; IAGP from ClinVar PMID:16879200
- OCRL: IAGP from ClinVar PMID:25741868
- LRP2: IAGP from ClinVar PMID:24406863
- GABRG2: IAGP from ClinVar PMID:11326275; IAGP from ClinVar PMID:25741868
- KMT2E: IAGP from ClinVar PMID:25741868
- EVI5: IAGP from ClinVar PMID:25741868
- DNAJB6: IAGP from ClinVar; IAGP from ClinVar PMID:25741868
- PLA2G6: IAGP from ClinVar PMID:25741868
- SLC12A1: IAGP from ClinVar PMID:19096086
- SBF1: IAGP from ClinVar PMID:17576681; IAGP from ClinVar PMID:25741868; IAGP from ClinVar PMID:28492532; 2 more
- TNFRSF1A (TNF receptor superfamily member 1A): ISO PMID:21097524
- MT-TL1: IAGP from ClinVar PMID:10799437
- DOK7: IAGP from ClinVar PMID:16794080; IAGP from ClinVar PMID:16917026
- TARDBP: IAGP from ClinVar PMID:18802454
- MT-TK (mitochondrially encoded tRNA lysine): IAGP from ClinVar PMID:12784281
- COL6A3: IAGP from ClinVar PMID:15689448; IAGP from ClinVar PMID:25741868
- MORC2: IAGP from ClinVar PMID:25741868
- PPP2R5C: IAGP from ClinVar PMID:25741868
- WARS1: IAGP from ClinVar PMID:25741868
- MED12 (mediator complex subunit 12): IAGP from ClinVar PMID:28492532
- CSF2: EXP from CTD PMID:8622042
- SLC25A4: IAGP from ClinVar PMID:25741868
- QRICH1: IAGP from ClinVar PMID:25741868
- ALPL: IAGP from ClinVar PMID:10679946; IAGP from ClinVar PMID:25741868
- RYR1: IAGP from ClinVar PMID:17033962; IAGP from ClinVar PMID:19191333; IAGP from ClinVar PMID:25741868; 1 more
- SACS: IAGP from ClinVar PMID:18465152
- MME: IAGP from ClinVar PMID:25741868
- ANKRD11: IAGP from ClinVar PMID:21782149
- RORB: IAGP from ClinVar PMID:25741868
- MT-ATP6: IAGP from ClinVar PMID:19626676
- EYA1: IAGP from ClinVar PMID:17576681
- SKI: IAGP from ClinVar PMID:25741868
- MYOT: EXP from CTD PMID:15111675
- LMX1B: IAGP from ClinVar PMID:25741868
- NRXN2: IAGP from ClinVar PMID:25741868
- GYG1: EXP from CTD PMID:20357282; IAGP from ClinVar PMID:17576681
- MFN2 (mitofusin 2): IAGP from ClinVar PMID:25741868
- PPP1R10 (protein phosphatase 1 regulatory subunit 10): IAGP from ClinVar PMID:25741868
- CTR9: IAGP from ClinVar PMID:25741868
- PYROXD1: IAGP from ClinVar PMID:25741868
- ABCA4: IAGP from ClinVar PMID:11017087
- CHRND: IAGP from ClinVar PMID:25741868
- ANO5: IAGP from ClinVar PMID:28492532
- FKRP: EXP from CTD PMID:29571322
- CACNA1S: IAGP from ClinVar PMID:25741868
- SMCHD1: IAGP from ClinVar; IAGP from ClinVar PMID:23143600
- EIF2S3: IAGP from ClinVar PMID:25741868
- PTPN11: IAGP from ClinVar PMID:11704759
- TBCD (tubulin folding cofactor D): EXP from CTD PMID:27666374
- ATP5PO: IAGP from ClinVar PMID:25741868
- ACOX1: IAGP from ClinVar PMID:25741868
- VCP: EXP from CTD PMID:25884947; IAGP from ClinVar PMID:25741868
- POLR3A: IAGP from ClinVar PMID:21855841
- PALB2 (partner and localizer of BRCA2): IAGP from ClinVar PMID:25741868
- RAB5B (RAB5B, member RAS oncogene family): IAGP from ClinVar PMID:25741868
- KCNQ3: IAGP from ClinVar PMID:28492532
- AFG2A: IAGP from ClinVar PMID:25741868
- CFL2: IAGP from ClinVar PMID:28492532
- KCNJ11: IAGP from ClinVar PMID:25741868
- RTN2 (reticulon 2): IAGP from ClinVar PMID:25741868
- CACNA1A: IAGP from ClinVar PMID:19344873
- HBB: IAGP from ClinVar PMID:14576320
- COL6A1: IAGP from ClinVar PMID:11707460; IAGP from ClinVar PMID:15689448; IAGP from ClinVar PMID:25741868
- MPZ: IAGP from ClinVar PMID:10071056
- PMP22: EXP from CTD PMID:12427913; IAGP from ClinVar PMID:10399754
- OPA1: IAGP from ClinVar PMID:12036970; IAGP from ClinVar PMID:25741868
- KBTBD13: IAGP from ClinVar PMID:25741868
- PTEN: IAGP from ClinVar PMID:21828076
- UBE3A: IAGP from ClinVar PMID:25212744
- RP1: IAGP from ClinVar PMID:11527933
- CSF3: EXP from CTD PMID:8622042
- STXBP1: IAGP from ClinVar PMID:20887364
- COL4A1: IAGP from ClinVar PMID:17078022
- SELENON: IAGP from ClinVar PMID:12192640
- SCN11A: IAGP from ClinVar PMID:25741868
- CIC: IAGP from ClinVar PMID:25741868
- ATP1A3: IAGP from ClinVar; IAGP from ClinVar PMID:15260953; IAGP from ClinVar PMID:28492532
- MT-CO2: IAGP from ClinVar PMID:25741868
- SYNE1: IAGP from ClinVar PMID:25741868; IAGP from ClinVar PMID:26467025
- DES: IAGP from ClinVar PMID:25741868
- SPART: IAGP from ClinVar PMID:18413476
- DNMT1: IAGP from ClinVar PMID:17576681
- SOD1: EXP from CTD PMID:29434186
- FA2H: IAGP from ClinVar PMID:15337768
- VPS13D: IAGP from ClinVar PMID:25741868
- HNRNPA1: IAGP from ClinVar PMID:25741868
- MAGEL2: IAGP from ClinVar PMID:27195816
- LAMA2: IAGP from ClinVar PMID:25741868; IAGP from ClinVar PMID:28492532
- KMT2A: IAGP from ClinVar; IAGP from ClinVar PMID:25741868
- GAN: IAGP from ClinVar PMID:17587580
- HMGCS2: IAGP from ClinVar PMID:25741868
- COL12A1: IAGP from ClinVar; IAGP from ClinVar PMID:16199547
- FAM111B: IAGP from ClinVar PMID:25741868
- TUBB4A: IAGP from ClinVar PMID:22791712
- MYH7: IAGP from ClinVar; IAGP from ClinVar PMID:20474083
- PFKM: IAGP from ClinVar PMID:17576681
- FHL1: IAGP from ClinVar PMID:25741868
- CLCN1: IAGP from ClinVar PMID:25741868
- CHD7: IAGP from ClinVar PMID:25741868
- ACTL6B: IAGP from ClinVar PMID:25741868
- SLC5A2: IAGP from ClinVar PMID:14569097
- SCN4A: IAGP from ClinVar PMID:25741868
- IRF2BPL: IAGP from ClinVar PMID:25741868
- DARS2: IAGP from ClinVar PMID:25741868
- NSD2 (nuclear receptor binding SET domain protein 2): IAGP from ClinVar PMID:25741868

Genes annotated directly: IAGP from ClinVar (35):
KDM5B, COQ8B, NHS, STAG2, KANSL1, ATP13A2, MAF, KAT6A, SYT2, FITM2, GPD1, SCYL1, IHH, GDI1, CAMK2B, PUF60, SOX11, ARX, TRRAP, ACTB, MEGF10, FUS, HECW2, PHF8, PMPCB,
WASHC5, RAC1, FLNC, CLCN4, MT-CO1, USP9X, ASXL3, ZBTB20, RTTN, POGZ

Further genes annotated to more specific terms (18):
- ACAD9 (acyl-CoA dehydrogenase family member 9)
- APTX (aprataxin)
- COQ2 (coenzyme Q2, polyprenyltransferase)
- COQ4 (coenzyme Q4)
- COQ5 (coenzyme Q5, methyltransferase)
- COQ6 (coenzyme Q6, monooxygenase)
- COQ7 (coenzyme Q7, hydroxylase)
- COQ8A (coenzyme Q8A)
- COQ9 (coenzyme Q9)
- LOC126806807
- MICU1 (mitochondrial calcium uptake 1)
- NAA80 (N-alpha-acetyltransferase 80, NatH catalytic subunit)
- PDSS1 (decaprenyl diphosphate synthase subunit 1)
- PDSS2 (decaprenyl diphosphate synthase subunit 2)
- PPARGC1A (PPARG coactivator 1 alpha)
- RBCK1 (RANBP2-type and C3HC4-type zinc finger containing 1)
- TRDN (triadin)
- TSC2 (TSC complex subunit 2)

Identifier: DOID:9005532
Synonyms: Muscle Weaknesses; Muscular Weakness; Muscular Weaknesses
Parent terms: is a muscular disease; is a Neuromuscular Manifestations; is a Pathologic Processes
Child terms with annotated genes: coenzyme Q10 deficiency disease (12); catecholaminergic polymorphic ventricular tachycardia 5 (1); auroneurodental syndrome (1); myopathy with extrapyramidal signs (1); nuclear type mitochondrial complex I deficiency 20 (3); Polyglucosan Body Myopathy 2 (1); Polyglucosan Body Myopathy 1 with or without Immunodeficiency (1)
